cranial nerve development
Homo sapiens, Harmonizome dataset GO Biological Process Annotations 2015

The process whose specific outcome is the progression of the cranial nerves over time, from its formation to the mature structure. The cranial nerves are composed of twelve pairs of nerves that emanate from the nervous tissue of the hindbrain. These nerves are sensory, motor, or mixed in nature, and provide the motor and general sensory innervation of the head, neck and viscera. They mediate vision, hearing, olfaction and taste and carry the parasympathetic innervation of the autonomic ganglia that control visceral functions. (Gene Ontology, GO_0021545)

Link: http://amigo.geneontology.org/amigo/term/GO:0021545
Set type: biological process

Genes (20):
- PAX2 (paired box 2)
- SLC1A3 (solute carrier family 1 member 3)
- HES3 (hes family bHLH transcription factor 3)
- TFAP2A (transcription factor AP-2 alpha)
- NAV2 (neuron navigator 2)
- CHD7 (chromodomain helicase DNA binding protein 7)
- POU4F3 (POU class 4 homeobox 3)
- POU4F1 (POU class 4 homeobox 1)
- ERBB3 (erb-b2 receptor tyrosine kinase 3)
- SLITRK6 (SLIT and NTRK like family member 6)
- ATOH7 (atonal bHLH transcription factor 7)
- KCNJ10 (potassium inwardly rectifying channel subfamily J member 10)
- DRGX (dorsal root ganglia homeobox)
- ISL1 (ISL LIM homeobox 1)
- NKX2-2 (NK2 homeobox 2)
- TMEM126A (transmembrane protein 126A)
- SALL1 (spalt like transcription factor 1)
- NTRK1 (neurotrophic receptor tyrosine kinase 1)
- CHRNB2 (cholinergic receptor nicotinic beta 2 subunit)
- HES1 (hes family bHLH transcription factor 1)
